Gene list: hsa-miR-4709-3p
Species: Homo sapiens
Database: Harmonizome dataset TargetScan Predicted Nonconserved microRNA Targets
Link: http://www.targetscan.org/cgi-bin/targetscan/vert_70/targetscan.cgi?mirg=hsa-miR-4709-3p
Set type: microRNA
Association: target gene-microRNA associations predicted using nonconserved miRNA seed sequences
Measurement: association by computational motif search

Genes (546):
GET3, SNAI2, SCUBE2, TBC1D8B, PRRG1, PDHA1, ODAM, KIR3DL1, PGBD3, TMEM243, FBXL4, PCDHB12, HTR5A, BTN3A1, DDX60, BTN3A2, FAHD2B, FAHD2A, HEATR5A, KLHL1, GPN3, SPMIP6, ABHD17B, ZNF250, ERCC6L2,
CD53, RPS6KL1, KRTAP1-1, APOL6, PPP1R18, ACYP2, HLA-DPB1, LAMB1, SERPINB4, IPCEF1, DNAH9, LECT2, CPN2, EML1, ASPN, BRWD3, COA5, SLC6A3, UBL3, C5orf63, TAGLN3, AGMAT, COPZ1, AP4S1, FAM120A2P,
KLHL41, PNMA3, LYST, TAS2R13, DMTF1, ANKHD1, ALDH1A1, KIR3DL2, SCGB1A1, RBM8A, PM20D1, PRR5L, CCDC28B, SHROOM2, KIR2DL4, CES4A, PRKN, B2M, PUDP, FHIP2A, PLEKHM3, RASSF3, WEE1, PROS1, UGT3A2,
FAM9A, RUNX1T1, CBFA2T3, RAD51AP1, PRDM10, MAGED2, DNAJC21, FRMPD1, LARP1B, RBMX, PDE3A, VPS50, ATF3, FAM9B, LRRC57, SDR42E1, ZNF587B, GINS4, SAA2, CYP3A4, IGF2R, PTCH2, SOX6, NUP54, VPS53,
OTUB2, GUCY1A1, KIF3A, CCDC68, TSHZ1, ATXN7, DCP2, UNC5D, ZZZ3, AIM2, NMD3, TRAF6, CES3, ASGR2, RAB11A, ADH5, MBD1, SEC16B, BMERB1, NEUROD6, TK1, BEST3, MAPK10, GAPT, PCSK5,
PDE10A, ZFP1, ZNF474, CDC14A, POLH, ENO4, HK1, AMFR, SLC43A2, PABPN1L, WDR1, ADGRE3, GIMAP8, CACNB2, LAPTM4A, CCKAR, C11orf16, TMEM266, KATNAL2, CTAGE1, MORN4, SMAD1, FHL5, ZNF233, NOD2,
BACE2, ARGFX, FAM117B, GSTM2, BIN2, RHAG, KRTAP9-9, GLIS3, UMODL1, MYCBP, QRSL1, PFKFB2, RDX, GCLM, LGALS8, CYP3A7, SHC1, ENAM, PLEKHA5, NAB1, ASCL2, GPR107, TRMT6, ANKRD27, AOX1,
PLCXD3, ZNF214, TFEC, HELZ, DPT, GCH1, ECM2, EPRS1, LARGE1, GLYATL3, RNASE11, BFAR, ZNF626, TXNL4B, UBAC2, TFAP2C, ZNF514, TMEM108, NR2E1, CSRP2, SCRN2, ABHD18, PIGZ, EMC2, SART3,
RAP2B, NEK3, TLR5, MOG, PGGT1B, ARL2BP, DMRTA1, STK17A, TIPE1, ESD, PPFIA1, MYO1H, CYTL1, ID4, COL5A1, PNMA5, TESPA1, SULT1C2, XKR5, TTC23, TM9SF2, ZFP2, VCL, SLC35A3, AP5M1,
ANAPC13, TMEM216, SEC24C, ECRG4, COX11, ACTC1, TCIM, LHX6, GSKIP, ANKS4B, SPIRE1, IVD, WDR49, OLR1, MTNAP1, TNNI1, MAN1A2, AUTS2, CACNA1E, SIK2, SEC22A, MRPL20, SYNJ2, HMMR, LAMA1,
ZNF280B, GIT2, TLR6, PEG10, LMNB1, SPCS1, RBL2, CDC42EP3, PIEZO2, MAGT1, PDE7A, PRKRA, PCNX1, CADM3, NFS1, LYPLA1, GRM5, SOAT2, CALHM4, RNF185, CNGA2, FKBP15, DOK5, RDH8, FTHL17,
RNF182, ZNF354C, UNC93A, ZNF880, CDC40, GLRB, TUBE1, DNAJC9, ARHGDIB, PRKAG1, KIAA0232, RALGPS1, TDRD3, LEPR, CD55, PTPRD, CLUL1, GTF2H5, TMEM41B, KCNJ4, LSMEM2, TRAF1, TMEM80, WDFY3, EFHC1,
KRT38, SLC25A21, CAVIN2, MNX1, ULK3, CFAP91, SNX19, WAS, JCAD, BTBD10, HOMER1, TYSND1, COG6, KLHL14, TPBG, SLC25A3, HGSNAT, RBMS3, CHM, PNN, GHITM, POPDC3, ZNF143, TMEM176A, YAF2,
PLA2G12B, CDKN2AIP, PDP1, CASD1, CCR6, RAVER2, PGM2L1, NPAP1, FAM162A, NIPSNAP3A, FBXL7, C8orf34, POFUT3, UBXN8, TSPYL4, FN1, SRD5A1, REG3A, ZNF706, SKP1, ZNF786, HHIPL1, TYW3, MKRN2, GYPE,
AAMP, COL4A6, SCG2, SLC26A2, PSMD7, AHCY, TMPRSS13, ESR1, FAXC, WDR89, HIP1R, CYSLTR2, KLHL24, MAP3K5, GSPT2, CPS1, FGF2, MESD, LCA5, HEPHL1, ZG16, AHI1, GNGT2, KRT222, FSD1L,
HINT3, PDYN, CAMK2D, ALG10, HSD17B4, SPATA8, HORMAD2, IBTK, FAM110B, GPR137C, HGF, APEX1, ALG2, SLC39A11, PPP1CC, GALR1, SNX31, ADTRP, IL1RN, SRPX, NR3C1, SUB1, CTXN2, PLEKHG1, SPACA1,
WDR33, AQP9, PIGM, AIDA, SPIDR, ACTR8, SIX1, CEP83, SYT2, TMEM236, SIAE, IKBKE, B3GALT5, FGFR2, GEN1, NRK, PDX1, NFU1, MSRB3, ZBED4, MACIR, ZNF69, KRTAP2-2, SCG3, ABCF1,
CNOT6, KLHL23, UBE4A, SYT14, RGS5, FUT9, KLRF1, ACSL3, ALG10B, BCL2L15, EID2, TPT1, PHLDB2, IDH3A, DEFB118, FRYL, DERL1, INSIG1, NPHP3, RLIG1, TIPRL, PRKAB1, DNAJC5G, SLC2A10, MAGEA3,
FUCA1, RNF166, PHOSPHO2-KLHL23, THSD4, CBX3, VMA22, SMDT1, HEPH, MBNL3, RAB20, RNASEK, HMGN4, FRMD7, TAS2R38, CDV3, RMP64, SLC5A11, KIAA1191, TFRC, MAP7D3, SPATA31D3, TMEM138, PFAS, ZNF37A, CCDC43,
CIAO1, ESRP1, RANGRF, KCNJ10, RABL2A, MISO1, FAM218A, BHLHE41, KCND1, ALDH6A1, DCSTAMP, FZD10, ALS2, SLC35G1, SPATA31D4, FBXO36, HRH2, FUCA2, ZEB1, FILIP1, ZBTB6, ERCC6, LRRC15, WDR36, ZMAT2,
FAM78A, ERVFRD-1, FLACC1, ZNF260, GRM1, MUC2, PKIA, KDM3A, UVRAG, ERO1A, TRIM41, METTL16, STAT3, USP31, ZNF518B, CHCHD1, ACSL6, VGLL4, TSPYL5, AQP4, TET2, DHFR2, OAS2, GUF1, SOCS1,
SANBR, SSR1, B4GALT2, SNRPD1, YTHDF3, ZFY, DSC2, RANBP3L, LRTOMT, CDCP1, GAD2, KCNV1, CAMK1G, DAZL, LGALS9, DNAJC25, SLC31A2, ZNF75A, HMGA2, TTC39B, GLUD1
